Transcription factor: ZNF789 (zinc finger protein 789)
Species: Homo sapiens
Database: ChEA3 tissue library, muscle
Content: genes co-expressed with the factor in samples of this tissue

Co-expressed genes (300):
ZNF587, MDM4, NAIP, NKTR, ZNF440, HERC2P9, AGO3, ZNF141, BAZ2B, GK5, CATSPER2, TYW5, ZNF814, ZNF431, ZNF7, TSEN2, ZNF506, ZNF430, SANBR, AC073333.1, VPS13B, PFN1P2, HYCC2, AL136097.1, LHFPL5,
MPV17L, ZMYM6, RBM28, SCAI, PTPN7, ZNF483, CFLAR, TRMT10B, AC024560.3, ZBTB37, ZNF662, ZNF233, ZNF891, SHPRH, ZNF445, ZNF674, SLC25A16, CASP10, USP49, LRCH3, SMAD2, ANKS4B, ZNF556, LRIG2, CSPG4P12,
CLEC2D, AP3B2, BMS1P1, SIDT1, ZNF791, SGK3, TRIM52, C2orf92, ZNF621, ANKRD44, ZNF8, ZNF549, HYPK, SYNE1, ZNF708, PAAF1, GTF2IP7, GPALPP1, ABCC9, ZNF100, TET2, NFX1, ICA1L, NCOR1, SLC35A3,
ZNF562, ZNF660, NOL9, SLC60A2, FRYL, ZNF26, LCN15, ZNF347, SPIB, SEC14L6, SREK1, C2CD3, ZNF234, ZNF529, ATAD2B, RP11-484L7.2, PHC3, SLC4A5, CARF, ZNF713, ZNF283, PLEKHM1P1, FAM106A, ZNF264, CRLF3,
POLR2J3, UGT1A1, ARL17B, ZNF382, ZNF675, MARCHF1, ATP6V0A2, RP5-1063M23.3, CENPC, ZNF43, MBD5, NPIPB4, RPS6KA5, KMT2C, EPC1, BCLAF3, MYCBPAP, TIGD1, CAPS, DMTF1, NRDE2, ZNF101, GABPB2, LRRC57, SFXN2,
DOCK8, KANSL1L, SMG1, SPIRE2, HYKK, OGT, ANKRD36, ZNF207, METTL8, CCDC144BP, ASH1L, PEX26, RNF125, NANOG, NLRP12, REL, SACK1F, PLEKHA1, SECISBP2, MYO5C, RP11-15J10.8, ZNF429, ZNF280D, SMG1P7, POU5F2,
TRAPPC2, ZNF493, FMO5, NR2C2, MEFV, SCART1, ZDHHC21, BCL2L15, LRRC74B, KCNMB1, ZNF208, NR5A2, ANKLE1, MRPS17P1, DISP2, LAT2, ANKHD1, CLEC7A, RP11-386I23.1, SZT2, LINS1, RP11-124L9.2, LY9, ELMO1, GPR155,
ANKRD36B, SYT15, RP11-9J18.1, GOLGA2P5, GCNT3, INO80D, C3orf62, ZNF714, SLC60A1, LAIR1, ANGEL2, CTCFL, UBN2, ZNF780B, L3MBTL4, SLC35E3, KRABD5, ZNF169, POC1B, ZNF557, SSBP2, MAPKAPK5, PLCE1, N4BP2L2, IZUMO1,
ANKRD12, PIGL, BCL2L14, NAPG, TMEM236, C12orf76, SNX29P2, ZFP14, HOOK3, ZNF70, RPL32P3, ZNF200, MDN1, HELB, ZNF774, GPATCH2L, CATSPERB, RSKR, MLANA, STARD9, RP11-111M22.2, ESYT3, MOGAT3, ZNF793, DGKE,
POLR2J2, AKAP9, ITK, PPP5D1P, NWD1, PIAS2, ICE2, HINFP, CEP43, TTLL7, KIAA0825, CNKSR3, HECTD4, CCDC66, TMPRSS4, GPR82, USP34, ZNF107, ZNF383, ARID1B, SMG1P1, ATXN3, MON2, LRRC19, PLPP2,
ZNF37A, DOCK9, ZNF665, C2orf81, CFAP221, CPLANE1, IKZF3, NHLRC2, SPN, ZNF559, ZNF527, MSH5, TRPM6, TUT4, CLMN, FADS6, ANKRD36C, RP11-453N18.1, NPFFR1, CRX, ZNF320, IGSF6, KLHL6, PDE12, KIN,
ZBTB25, SLC28A2, DLEU1, ERVW-1, SCAF11, ZNF626, VPS13C, A1CF, CFAP74, TSPAN10, SPATA6L, AP005901.1, ZNF44, MORN3, NOPCHAP1, REPS2, ACOT11, LA16C-431H6.6, ZNF441, XIAP, C3orf70, PHIP, SMG1P3, KCNB1, F2RL3
